Atherosclerotic occlusive disease
Homo sapiens, Enrichr library DisGeNET

Set type: genes associated with a disease
Resource: https://www.disgenet.org

Genes (13):
F2 FOXP3 IL2RA ISG20 LPA MMP2 MMP8 MMP9 PCYT1A PLA2G7 SERPINE1 TIMP2 TP53
